Organism: Homo sapiens
Source: Harmonizome dataset TISSUES Text-mining Tissue Protein Expression Evidence Scores
Set type: tissue
Association: protein-tissue associations from automated text-mining of biomedical literature
Measurement: association by text-mining

Genes (34):
- NFATC2IP (nuclear factor of activated T cells 2 interacting protein)
- ARPC5 (actin related protein 2/3 complex subunit 5)
- PPP1R13B (protein phosphatase 1 regulatory subunit 13B)
- CERS2 (ceramide synthase 2)
- PPP1R13L (protein phosphatase 1 regulatory subunit 13 like)
- TAGLN2 (transgelin 2)
- HSPBP1 (HSPA (Hsp70) binding protein 1)
- RECK (reversion inducing cysteine rich protein with kazal motifs)
- HNRNPA2B1 (heterogeneous nuclear ribonucleoprotein A2/B1)
- CFLAR (CASP8 and FADD like apoptosis regulator)
- UBC (ubiquitin C)
- RPS27A (ribosomal protein S27a)
- TNFRSF10B (TNF receptor superfamily member 10b)
- UBB (ubiquitin B)
- HNRNPDL (heterogeneous nuclear ribonucleoprotein D like)
- HNRNPC (heterogeneous nuclear ribonucleoprotein C)
- TNFSF10 (TNF superfamily member 10)
- MIR21 (microRNA 21)
- DIABLO (diablo IAP-binding mitochondrial protein)
- CASP8 (caspase 8)
- HDAC1 (histone deacetylase 1)
- CD55 (CD55 molecule (Cromer blood group))
- CD59 (CD59 molecule (CD59 blood group))
- GSTP1 (glutathione S-transferase pi 1)
- H2AX (H2A.X variant histone)
- CASP3 (caspase 3)
- XIAP (X-linked inhibitor of apoptosis)
- ABCG2 (ATP binding cassette subfamily G member 2 (JR blood group))
- H3-7 (H3.7 histone (putative))
- H3-3B (H3.3 histone B)
- H3-3A (H3.3 histone A)
- HDAC9 (histone deacetylase 9)
- HSP90AA1 (heat shock protein 90 alpha family class A member 1)
- PTEN (phosphatase and tensin homolog)

Gene set: nci-h157 cell
Human large cell lung cancer cell line. (BRENDA Tissue and Enzyme Source Ontology, BTO_0002283)
